Organism: Homo sapiens
Source: miEAA, miRPathDB GO Biological process mature

microRNAs (5):
hsa-miR-128-3p hsa-miR-144-3p hsa-miR-145-5p hsa-miR-27a-3p hsa-miR-27b-3p

microRNA set: regulation of skeletal muscle cell differentiation
